FAXC (Homo sapiens): relations recorded in MSigDB transcription factor motif sets

FAXC has its expression controlled by ATF3; EBF2; FOXF2; LEF1; MAZ; TCF3.